microRNA: hsa-miR-4491
Species: Homo sapiens
Database: DIANA-TarBase v9

Targets supported by PAR-CLIP (126):
B3GNT2, IVNS1ABP, APOBEC3G, EAF1, CPEB2, ENSG00000204422, SH3BGRL, ANKRD11, ERMARD, PPP1CB, TRAF5, RAN, CSTF1, RRM1, MT-ND4, AHR, CASP7, NAA35, UBXN2B, P2RY10, MBTD1, KHSRP, FAM217B, TASOR2, MAP3K2,
RYBP, ZBTB25, IPO7, WDR33, PSMA2, ABL2, ZFP36, HIVEP3, SETD4, ZNF623, DENND5B, ZFAND1, RAB8B, PIK3R5, LATS2, MIB1, PTPRC, PRCC, PPP1R12A, R3HDM1, ACSL4, LCORL, YES1, FAM107B, MT-CYB,
TAOK1, CRTC2, GMFB, LHFPL6, TWF1, MED13, JADE2, BCLAF1, WAPL, CASP8, RFTN1, KIF23, AFF1, HEATR1, ALCAM, LATS1, CLTC, FNDC3B, MCM2, RBM12, TRAM1, LNPK, GAA, HIPK3, TMEM170A,
RO60, TARDBP, FYRD1, RAD23B, CREBL2, COXFA4, PDCD6IP, KCTD17, NOL4L, FOXN2, DCUN1D4, HUWE1, SYPL1, MEX3C, PMS2, ACVR2A, SOAT1, KYAT3, ZNF607, TNKS, RC3H1, ABCF2, MBD2, TET3, SMCR8,
FBXO38, ADNP, MED16, STC2, UBE2D3, NREP, ZNF12, NUP43, MT-ND5, PHF6, WASL, KDM5C, ARL5B, RNF10, SMG7, FAM222B, AFF4, MEF2A, CD58, HYCC2, FMR1, CCNT2, AMFR, TNRC6A, TNFAIP1,
OSBPL8
